# Naive B cell - Lymph Node

Organism: Homo sapiens
Source: Enrichr library HuBMAP ASCTplusB augmented 2022
Set type: marker genes of a cell type
Resource: https://hubmapconsortium.github.io/ccf-asct-reporter/

Genes (108):
ABCB4 ADAM28 ADAMDEC1 APBB1IP ARHGAP24 BANK1 BCL11A BLNK BTBD6P1 BTK BTN1A1 CCR6 CD180 CD19 CD1C CD22 CD27 CD38 CD40 CD48 CD53 CD74 CD79A CD79B CD80
CD84 CD86 CIITA CLEC17A CNR1 CNR2 CR1 CR2 CYBB CYTIP DNAJC5B DOCK2 EBF1 FCAMR FCER2 FCGR2B FCRL1 FCRL2 FCRL4 FCRLA GAPT HLA-DOA HLA-DOB HLA-DRA IGHD
IGHM IGHV5-78 IGKV1-39 IGKV1D-8 IGKV5-2 IKZF1 IRAG2 IRF8 KLHL14 KMO LAPTM5 LILRB1 LRRC18 LTB LY86 MILR1 MME MPEG1 MS4A1 NAPSB NCKAP1L NPM1P25 P2RX1 PAX5 PIK3AP1
PIK3CG PLA2G2D PLD4 PNOC PRKCB PTPRC RP11-34E5.4 RP11-404F10.6 RP11-564A8.8 RP11-876N24.1 RPL32P1 RUBCNL S1PR4 SELL SERPINA9 SIGLEC14 SIT1 SP140 SPIB STAP1 TAGAP TCL1A TFEC TLR10 TLR6
TLR7 TNFRSF13B TNFRSF13C TNFRSF17 TRAC TREML2 VPREB3 WDFY4
